Organism: Sus scrofa
Source: Gene Ontology annotations
Aspect: biological process
Evidence codes: IEA electronic annotation

Genes annotated directly (2):
- ADIPOQ (adiponectin, C1Q and collagen domain containing): involved in, IEA
- APOC3 (apolipoprotein C3): involved in, IEA

Further genes annotated to more specific terms (9):
UBQLN2, NEU3, UNC119, LRPAP1, ANKRD13D, ANKRD13A, ACADS, PCSK9, ANKRD13B

GO term: negative regulation of receptor-mediated endocytosis
Any process that stops, prevents, or reduces the frequency, rate or extent of receptor mediated endocytosis, the uptake of external materials by cells, utilizing receptors to ensure specificity of transport.
Identifier: GO:0048261
Synonyms: down regulation of receptor mediated endocytosis; down-regulation of receptor mediated endocytosis; downregulation of receptor mediated endocytosis; negative regulation of receptor mediated endocytosis
Parent terms: is a negative regulation of endocytosis; is a regulation of receptor-mediated endocytosis
Regulates: negatively regulates receptor-mediated endocytosis
Child terms with annotated genes: negative regulation of receptor internalization (6); negative regulation of clathrin-dependent endocytosis (4); negative regulation of receptor-mediated endocytosis involved in cholesterol transport (1)
